Organism: Homo sapiens
Source: Harmonizome dataset HMDB Metabolites of Enzymes
Set type: metabolite
Association: protein-metabolite associations by manual literature curation
Measurement: association by literature curation

Genes (34):
- APOA1 (apolipoprotein A1)
- APOA4 (apolipoprotein A4)
- APOA5 (apolipoprotein A5)
- APOB (apolipoprotein B)
- APOC3 (apolipoprotein C3)
- APOE (apolipoprotein E)
- CD36 (CD36 molecule (CD36 blood group))
- CEL (carboxyl ester lipase)
- CES1 (carboxylesterase 1)
- CETP (cholesteryl ester transfer protein)
- CPT1A (carnitine palmitoyltransferase 1A)
- CPT1B (carnitine palmitoyltransferase 1B)
- CPT2 (carnitine palmitoyltransferase 2)
- DGAT1 (diacylglycerol O-acyltransferase 1)
- DGAT2 (diacylglycerol O-acyltransferase 2)
- LIPA (lipase A, lysosomal acid type)
- LIPC (lipase C, hepatic type)
- LIPE (lipase E, hormone sensitive type)
- LIPF (lipase F, gastric type)
- LIPG (lipase G, endothelial type)
- LPL (lipoprotein lipase)
- MGLL (monoglyceride lipase)
- MOGAT1 (monoacylglycerol O-acyltransferase 1)
- MOGAT2 (monoacylglycerol O-acyltransferase 2)
- MOGAT3 (monoacylglycerol O-acyltransferase 3)
- MTTP (microsomal triglyceride transfer protein)
- P4HB (prolyl 4-hydroxylase subunit beta)
- PLB1 (phospholipase B1)
- PNLIP (pancreatic lipase)
- PNLIPRP1 (pancreatic lipase related protein 1)
- PNLIPRP2 (pancreatic lipase related protein 2 (gene/pseudogene))
- PNPLA3 (patatin like domain 3, 1-acylglycerol-3-phosphate O-acyltransferase)
- PNPLA4 (patatin like domain 4, phospholipase and triacylglycerol lipase)
- SLC27A1 (solute carrier family 27 member 1)

Gene list: TG(24:1(15Z)/18:4(6Z,9Z,12Z,15Z)/o-18:0)
Link: http://www.hmdb.ca/metabolites/HMDB52316
